D-threo-aldose 1-dehydrogenase activity
Drosophila melanogaster, Gene Ontology annotations

Catalysis of the reaction: a D-threo-aldose + NAD+ = a D-threo-aldono-1,5-lactone + NADH.

Identifier: GO:0047834
Parent terms: is a oxidoreductase activity, acting on the CH-OH group of donors, NAD or NADP as acceptor
Aspect: molecular function
Evidence codes: ISS sequence or structural similarity

Genes annotated directly: enables, ISS (5):
- CG12171 (uncharacterized protein)
- CG31546 (uncharacterized protein)
- CG31548 (uncharacterized protein)
- CG31549 (uncharacterized protein)
- CG3699 (uncharacterized protein)
